Organism: Homo sapiens
Source: DisGeNET, all sources
Class: Disease or Syndrome

Score 0.1 to 0.3 (4):
HLA-B, DMP1, ENPP1, PHEX

Score below 0.1, mostly text-mined (22):
TNF, IL17A, CRP, IL23A, MEFV, ACAD8, ACR, TSPO, CD74, SERPINB1, ESR1, IGF1, IL6, CNTN3, RPS19, STAT1, TRBV20OR9-2, SMUG1, PART1, DEF6, TRAPPC9, NCF1

Disease: Enthesitis
UMLS: C1282952
